Transplant glomerulopathy
Homo sapiens, DisGeNET, all sources

UMLS: C0403601
Class: Disease or Syndrome

Score below 0.1, mostly text-mined (19):
- AGTR1 (angiotensin II receptor type 1)
- MS4A1 (membrane spanning 4-domains A1)
- CRP (C-reactive protein)
- FN1 (fibronectin 1)
- GZMB (granzyme B)
- IFNG (interferon gamma)
- IGHG3 (immunoglobulin heavy constant gamma 3 (G3m marker))
- IL6R (interleukin 6 receptor)
- IL17A (interleukin 17A)
- PECAM1 (platelet and endothelial cell adhesion molecule 1)
- PTCH1 (patched 1)
- PTPRC (protein tyrosine phosphatase receptor type C)
- PTPRO (protein tyrosine phosphatase receptor type O)
- VIM (vimentin)
- ACKR5 (atypical chemokine receptor 5)
- FOXP3 (forkhead box P3)
- KRT20 (keratin 20)
- PDGFC (platelet derived growth factor C)
- HELT (helt bHLH transcription factor)
